Phenotype: Cystic liver disease
Species: Homo sapiens
Database: Human Phenotype Ontology gene annotations
Identifier: HP:0006706
Parent terms: is a Abnormal liver morphology
Child terms with annotated genes: Hepatic cysts (26); Polycystic liver disease (13)

Genes with this phenotype in their diseases (17):
- B9D1 (B9 domain containing 1): Meckel syndrome (ORPHA:564, occasional)
- B9D2 (B9 domain containing 2): Meckel syndrome (ORPHA:564, occasional)
- CC2D2A (coiled-coil and C2 domain containing 2A): Meckel syndrome (ORPHA:564, occasional); Meckel syndrome 6 (OMIM:612284, 7/7)
- CEP290 (centrosomal protein 290): Meckel syndrome (ORPHA:564, occasional)
- CSPP1 (centrosome and spindle pole associated protein 1): Meckel syndrome (ORPHA:564, occasional)
- MKS1 (MKS transition zone complex subunit 1): Meckel syndrome (ORPHA:564, occasional)
- RPGRIP1 (RPGR interacting protein 1): Meckel syndrome (ORPHA:564, occasional)
- RPGRIP1L (RPGRIP1 like): Meckel syndrome (ORPHA:564, occasional)
- TCTN1 (tectonic family member 1): Meckel syndrome (ORPHA:564, occasional)
- TCTN2 (tectonic family member 2): Meckel syndrome (ORPHA:564, occasional)
- TCTN3 (tectonic family member 3): Meckel syndrome (ORPHA:564, occasional)
- TMEM107 (transmembrane protein 107): Meckel syndrome (ORPHA:564, occasional)
- TMEM216 (transmembrane protein 216): Meckel syndrome (ORPHA:564, occasional)
- TMEM231 (transmembrane protein 231): Meckel syndrome (ORPHA:564, occasional)
- TMEM237 (transmembrane protein 237): Meckel syndrome (ORPHA:564, occasional)
- TMEM67 (transmembrane protein 67): Meckel syndrome (ORPHA:564, occasional)
- TXNDC15 (thioredoxin domain containing 15): Meckel syndrome (ORPHA:564, occasional)

Further genes annotated to more specific terms (26):
ALG5 ALG8 ALG9 ALPK3 BICC1 CILK1 DNAJB11 EXTL3 GANAB IFNG IFT122 IFT140 JAK1 LRP5 NEK8 NPHP3 OFD1 PKD1 PKD2 PKHD1 PRKCSH SEC63 TSC1 TSC2 TTC21B
WDR19
